GO term: positive regulation of leukocyte migration
Species: Homo sapiens
Database: Gene Ontology annotations
Description: Any process that activates or increases the frequency, rate, or extent of leukocyte migration.
Identifier: GO:0002687
Synonyms: positive regulation of immune cell migration; positive regulation of leucocyte migration; up regulation of leukocyte migration; up-regulation of leukocyte migration; upregulation of leukocyte migration
Parent terms: is a positive regulation of immune system process; is a regulation of leukocyte migration; is a positive regulation of cell migration
Regulates: positively regulates leukocyte migration
Child terms with annotated genes: positive regulation of leukocyte chemotaxis (92); positive regulation of cellular extravasation (15); positive regulation of mononuclear cell migration (93); positive regulation of neutrophil migration (32); positive regulation of eosinophil migration (2)
Aspect: biological process
Evidence codes: IDA direct assay; IEA electronic annotation; IMP mutant phenotype; ISS sequence or structural similarity; TAS traceable author statement

Genes annotated directly (6):
- MIA3 (MIA SH3 domain ER export factor 3): involved in, IDA PMID:17726152
- NCKAP1L (NCK associated protein 1 like): involved in, IMP PMID:32647003
- TNFRSF18 (TNF receptor superfamily member 18): involved in, IMP PMID:23892569
- TNFSF18 (TNF superfamily member 18): involved in, IMP PMID:23892569; IEA
- VEGFA (vascular endothelial growth factor A): involved in, TAS PMID:1312256
- ZP3 (zona pellucida glycoprotein 3): involved in, ISS

Genes annotated directly: involved in, IEA (7):
- BDKRB1 (bradykinin receptor B1)
- CCL8 (C-C motif chemokine ligand 8)
- ITGA2 (integrin subunit alpha 2)
- ITGA2B (integrin subunit alpha 2b)
- ITGA4 (integrin subunit alpha 4)
- ITGB3 (integrin subunit beta 3)
- TACR1 (tachykinin receptor 1)

Further genes annotated to more specific terms (128):
ABL1 ABL2 ADAM10 ADAM17 ADAM8 AGER AIF1 AKIRIN1 ANO6 APP ASCL2 C1QBP C3AR1 C5AR1 CALR CAMK1D CCL1 CCL19 CCL2 CCL20 CCL21 CCL3 CCL4 CCL5 CCL7
CCR1 CCR2 CCR6 CCR7 CD47 CD74 CD99 CMKLR1 CREB3 CSF1 CSF1R CX3CL1 CX3CR1 CXCL10 CXCL12 CXCL13 CXCL17 CXCL8 DAPK2 DEFB124 DEFB131A DNM1L DOCK8 EDN1 EDN2
EDN3 F2RL1 F7 FADD FPR2 FUT4 FUT7 GAS6 HMGB1 ICAM1 IL12A IL23A IL34 IL6 IL6R JAM2 JAM3 LGALS3 LGALS9 LGALS9B LGALS9C LGMN LYVE1 MADCAM1 MAPK1
MAPK3 MCU MDK MMP14 MOSPD2 MRGPRX2 MSTN MYO1F NEDD9 OXSR1 P2RX4 P2RY12 P4HB PDGFD PERP PGF PLA2G7 PLVAP PTK2 PTK2B PTN PYCARD RAC1 RAC2 RARRES2
RHOA RIPOR2 RTN4 S100A14 S100A7 SERPINE1 SPI1 SPN STK39 SWAP70 TGFB1 THBS1 THBS4 THY1 TIRAP TMEM102 TNF TNFRSF14 TREM2 TRPV4 VEGFB VEGFC VEGFD WNK1 WNT5A
XCL1 XG ZNF580
